# CEBPA (CCAAT enhancer binding protein alpha)

Organism: Homo sapiens
Source: ChEA3 tissue library, pancreas
Content: genes co-expressed with the factor in samples of this tissue

Co-expressed genes (300):
APOC1, MEP1A, APOA2, SOAT2, AKR1D1, FABP1, CLDN19, PLA2G12B, MTTP, F2, TF, FAM151A, REEP6, SMLR1, APOB, BIN1, PRTG, DPYS, APOA1, APOC3, APOM, ASGR2, RP11-404G16.2, AK4, APOE,
SLC22A7, H1-5, OR4E1, LIN28B, APOA4, PLG, NR6A1, XKRX, UGT2B11, FGA, NEUROG3, TRIL, AFP, H3C8, URAD, COL26A1, TRIM71, TET1, PRODH2, SLC17A3, AHSG, ADAMTS19, SERPINC1, TRIM24, KALRN,
UNC93A, TMEM207, SLC2A7, MBL2, H3C12, SERPINA7, FGB, SLCO2B1, SLC39A5, TGIF2, HEPH, SLC51B, CBX2, H3C7, H2BC10, PITX2, FBN3, GUCY2C, GLDC, HNF4A, GLUD1, CPN1, ACOX2, HIC2, APOC4-APOC2,
H2BC13, VTN, H2AC13, H3C6, ODC1, ALDH6A1, GLYCTK, PGA4, VIL1, DUSP9, SELENOP, COL21A1, C2orf72, GPC3, FGG, PGA5, MSANTD3-TMEFF1, FMO1, RP11-304C16.2, TLN2, AMOT, KHDRBS2, HPX, C5, DGAT2,
OR4E2, OR4K7P, IGF2BP1, VWCE, SALL4, SLC22A6, LHFPL3, SPHK2, MVB12B, EPO, IHH, MARCKSL1, ACVR2B, UGT3A1, QPRT, IDH1, H4C11, EGFLAM, HYCC1, LL0XNC01-131B10.2, H2AC7, NCAPD2P1, GLYATL1, RIPPLY1, TESK2,
LRP4, CNTNAP4, OIT3, GLTPD2, LIN7A, YPEL4, RP11-304C16.3, TMEM215, ZNF286A, RBP2, SHBG, RP11-299A16.1, FREM2, SMO, FRAT2, TUBA5P, LRRTM1, MPST, TYRO3, SP8, ZNF74, RP11-366M4.14, TCF3, AMHR2, NIPSNAP1,
SHF, GALM, H3C15, H3C14, IDH2, H3C13, CAVIN4, LIPC, CCDC141, LLGL1, ATOH1, FAT3, N4BP2, FLRT3, NHSL1, P2RY4, DBN1, GVINP2, OR4K8P, DPP4, SEMA3D, FOXA1, MYCL, SLC2A3, ACSS3,
GALK1, KLHL13, AFF2, TDRD7, FGD6, C3orf85, IPO5P1, WASF1P1, PLEKHJ1, SNAI3, MYCN, ADD3, HAL, ACAA1, LRP2, FREM1, ASH2L, CTB-50L17.10, C8A, FOLH1B, KDM5B, MAGEA5P, DPP10, ARID3B, CYP4X1,
ELAVL2, TTC38, FGFR4, OTX2, ABCC6P1, MC3R, H2AC12, UNC5C, SLC5A11, CTD-2265D6.2, FZD7, LMX1B, DNMT3A, LYPD6B, ZFP42, SOX4, STRADB, CHST13, SORD, REST, GPBAR1, RCOR2, PANK1, HAO2, TTC6,
EMID1, SERPINF2, AC104131.1, CDX2, AK4P1, PTPN5, DNMT3B, ZNF124, TEAD2, SESN3, TFDP2, UGT3A2, SOX11, PLEKHA8, PLCG1, DCX, KLHDC8B, GLUL, APOC1P1, FGFR2, TMEM98, LAMA1, PPFIBP2, PLCD1, EFNA2,
ZNF48, CBS, DIO1, ABCA1, TMSB15A, CGA, ATP7B, ANGPTL3, EXOC7, NNAT, GATA4, TAFA4, SERINC5, EPHB4, H3C2, TET3, ITIH2, SMIM10L2A, TMTC4, CBX3P6, APBA2, PDE7A, CENPV, BCL7A, SLC30A10,
COL4A6, AGMAT, CRHBP, NREP, ARID3A, PABPC4L, SERPINA12, ZBTB46, MACROH2A2, ARID3C, SKP2, SHD, KEL, SERPINH1, GAL3ST3, ATP11C, SLC18A1, CDK2, H3C4, AGO1, CTNNBIP1, HMGCS2, LGALS3, BRD3, SLC2A14
